Organism: Homo sapiens
Source: Harmonizome dataset GeneRIF Biological Term Annotations
Set type: biological term
Association: gene-biological term associations from literature-supported statements describing functions of genes
Measurement: association by literature curation

Genes (13):
BRCA1, CCNH, CDK20, CDK6, CDK7, DDR1, DMAP1, ERCC2, ERCC3, GTF2H4, LASP1, MNAT1, PML

Set: cak
Catalysis of the reaction: ATP + a protein = ADP + a phosphoprotein; increases the activity of a cyclin-dependent protein kinase (CDK). (Gene Ontology, GO_0019912)
